Elf5
Mus musculus (genes given as human orthologs), Harmonizome dataset JASPAR Predicted Mouse Transcription Factor Targets 2025

E74-like factor 5 (ets domain transcription factor). The protein encoded by this gene is a member of an epithelium-specific subclass of the Ets transcritpion factor family. In addition to its role in regulating the later stages of terminal differentiation of keratinocytes, it appears to regulate a number of epithelium-specific genes found in tissues containing glandular epithelium such as salivary gland and prostate. It has very low affinity to DNA due to its negative regulatory domain at the amino terminus. Several alternatively spliced transcript variants encoding different isoforms have been described for this gene. [provided by RefSeq, Jul 2011] (NCBI Entrez Gene Database, 2001)

Link: https://ncbi.nlm.nih.gov/gene/13711
Set type: transcription factor
Association: target gene-transcription factor associations predicted using known transcription factor binding site motifs
Measurement: association by computational motif search

Genes (2500):
SYCP3, FBXW12, PRAMEF7, SPIN2B, VN1R5, ZNF34, EIF1AY, OR4C15, AADACL4, ALYREF, KRTAP4-5, KLK1, PRL, MRGPRX1, CLDN34, SSX4B, IFNK, MRLN, CHIA, OR5P2, IFNA7, MSANTD5, OR4B1, MYH6, OR8K3,
OR2AG2, OR5B3, OR4C6, GZMB, SERPINA3, DEFA6, TAS2R14, SPOP, SERPINB9, LY6S, OR2T5, C1QTNF5, AICDA, CISH, BCL2A1, CYP3A5, OR10A3, SIRPB1, TFF2, FAM9B, ARLN, S100A9, SLC51A, TCL1B, POTEA,
CCL21, H2AL3, STOX1, ZNF429, CSTA, TRIM5, TMBIM4, CD209, TCAP, ZNF845, RDH16, OR10AG1, MYOM3, CTU1, SPRED2, CD300LF, OR52N5, TAS2R40, ANG, OAS1, MYOT, CWC22, APOL3, RNF26, ACER3,
OPCML, KRTAP4-1, ASMT, RASGRP3, DUSP21, HSD3B1, PKLR, MAGEB6, PRSS2, KRTAP4-3, VASH1, THY1, DUSP10, OR4A16, RHCE, FLII, RNASE3, OR5H15, LOC107987479, OR8G5, GSDMC, EOMES, GSTM1, ACTL6B, USP32,
MAGEA10, OR4X2, PNPLA3, IL21R, SLC38A1, TG, NDNF, TNMD, ABCA6, ERVFRD-1, H2BC13, OR7E24, VDAC2, CLEC4C, CLEC2D, MRPS17, SULT2A1, BBS5, OR8D1, SLC22A9, OR14A2, ZNF892, MAP3K15, MS4A6A, OR10AD1,
LATS2, C1D, CES1, OR4C46, ZNF791, CDC5L, KRTAP10-11, SMARCD3, SOAT2, ZNF780A, CD200R1, SMOX, PHF11, OR5V1, LGALS7B, OR5D18, OR7G2, WNT8A, TTLL9, LILRB5, TRIM38, SLC41A1, KLK15, AKAP14, OR5AN1,
METTL27, EIF4A3, DPEP2, CES2, OR5T2, GAL3ST3, SPPL2A, LRRC49, NAT8, NLRP4, AOC1, REG1B, PCDHB5, PLSCR1, KRTAP13-3, GBP6, TAS2R10, ODF2, PNKD, CAPZA1, NOM1, OR7D4, OR13F1, KCNK15, PPP2R2C,
STK24, IDS, TRIM43B, IFT70B, CLEC10A, OR8H3, CYP4F8, ZNF775, OR4C45, RBMY1D, H4C15, SLCO1A2, TSGA10IP, CYP4F12, PPP1R2B, SPNS1, LDLR, CEP250, TPCN2, SPTA1, PNPLA1, OR2A14, KLRB1, KRTAP29-1, ANTXRL,
PAQR5, OR5K3, PCDHB4, LEPROT, SPCS3, CKMT1B, KRTAP5-2, CHCHD4, SLFN12L, KCTD11, PCDHGA5, PEMT, TANK, CYP21A2, RAET1G, PRKCSH, VWA5A, METAP1, CCDC93, GKN1, SRGAP2, SELENOP, MMP1, THSD4, OR7A17,
OR5L1, ERH, RBMXL1, ZNF724, TP53RK, OR2AJ1, TUBB, CPA4, SRSF5, OBP2B, OR13A1, SELL, CELF2, MYRF, ECI2, MCM3, RPEL1, KLHL22, KRTAP5-11, SPAM1, PUM2, MNDA, HRNR, PRDX5, CFTR,
CXCL3, TCP10L, ACKR4, TMEM45A, DDX23, OR3A1, TMEM164, LTF, DHX8, LPIN2, ADCY8, AK1, KITLG, SLCO6A1, PRSS22, THRAP3, ALOX5AP, PAPLN, SERPINB6, GPHB5, OR51V1, MEGF11, LOC112694756, FABP6, ZNF488,
LRRIQ4, OR2AK2, TIGIT, KCTD17, BBIP1, PLA2G15, TSPAN32, CSF3R, PPP2R3C, MTERF1, OR10Q1, ADH1B, SIKE1, TNPO3, UQCC5, SMCO1, CLN8, TAC4, ADGRG6, SLC28A2, LY9, ANKRD44, MED12, LYRM9, TRIM31,
SERPINB3, CMC4, PIN4, PAX4, CPNE8, OR2H1, CD300C, HAVCR1, OR5F1, IRF3, TKT, SLC33A2, LNX1, CATSPER3, OR14C36, ST8SIA3, MT4, TMEM89, SLC7A7, PLA2G12B, SLC9C2, AKR1B10, AP1S1, TRNT1, DHX38,
ATL3, MYMK, H2AB2, SLC6A1, MYCBP2, TPGS1, SLC22A4, TMSB10, SOD3, ZNF668, KDM4D, PCDH10, THOP1, ADH6, SERPINB1, RGS18, LY6G6F, RHOU, MGST1, LGALS12, MARVELD1, IL17F, UNC93A, COG1, ZKSCAN4,
CTNND1, OR5M3, UBL4A, SHOC2, ADAM10, ZSCAN18, SLC22A5, E2F4, RNF39, KRT33A, SPDYE21, SNRPD2, OR10G9, ENAM, HLA-DMB, ECHS1, DYNLT1, MIDN, PDE9A, NANOS2, KDELR2, NDUFS5, SLFN11, SPATC1, NMT1,
DCAKD, SPATA31F1, NEGR1, SLC4A4, ASDURF, BRIP1, MUSK, BIRC5, VPREB1, TACR1, GRIK5, OR7G1, CCDC86, S100A13, S100A1, HMGN5, HILPDA, CYRIB, MBNL1, OR1I1, ADGRF3, CCL27, ST7L, KHDC1L, TOR4A,
RDH13, CABP5, SPICE1, CLN3, SERPINA1, MNT, EFEMP1, DLK2, ETFB, KRTAP26-1, CS, ARHGEF1, ASB11, DCLK3, MBD3L5, C1S, MFAP2, NDUFA2, DDX18, TMEFF2, GPR55, CREB3L2, EIF2AK2, SPINK9, ACSL4,
DIAPH1, ACSF2, TELO2, TBCE, TAFA5, ZNF414, LAMA4, CHCHD2, ANGPT4, CD46, NCF4, SDC1, THBS4, GRIN2B, SEMG2, OR6C1, IRAG2, CYP2A7, PARD3, ACSM1, CCR1, ZNF76, VPS72, LGALSL, DGLUCY,
CCDC32, KIRREL1, ENY2, OSCAR, PCDHGA9, OR2B11, TAF2, CCDC192, HTR1A, OSCP1, ABHD16B, OR2V2, CYP4F2, PDCL, TMEM106B, PTGES3L, RUNDC1, ARFIP1, PDP2, SLC60A2, GALNTL6, EIF5, SPINK13, TIRAP, SNX4,
GRM6, RAB5C, SNN, OR4A47, GPA33, ZNF436, VN1R4, LY6L, LRATD2, KRT19, CLIP3, AAR2, IMPA2, INTS9, MDH1B, RAB29, FYN, FBXL14, RBM38, MMAB, HECA, LDB2, POLE4, LRRC31, ADH7,
CDH19, DMTF1, WFDC2, GJA1, GLIPR1L1, CCM2L, AGBL2, ARMC3, SLC48A1, SERPINB12, TXNL4B, RCAN1, MSI1, HS3ST3A1, MAMDC2, ZC3HAV1, SEC24B, IL11RA, VSTM2B, JPT2, SLIT3, ZNF648, SMIM31, MMACHC, NCSTN,
ABHD17A, SCARB2, PIERCE1, TBC1D2B, RAD21L1, ZDHHC12, SUCLA2, FAM3B, OR4C12, AP2S1, FPR2, DPP7, DAAM1, ARHGEF38, CYS1, UBE2Z, OR6B3, IFIT3, CLDN25, HBA2, GABRA6, CERS6, OR2A25, ZYG11B, DPYSL4,
ZAN, FTSJ3, PSMC5, IFIT1B, CD28, HIGD2A, SYCE3, LY6E, ARMH2, BTBD16, ACKR1, SHARPIN, OR10G3, ACRV1, PCDHB15, GBP2, KRT40, ABI2, PRELP, STBD1, TMC8, BCCIP, CPLANE2, CFI, ALDH3B2,
PRRG1, NLRP9, ATP5PD, CORIN, OR8A1, TINAGL1, TSGA13, GBP4, MTCL3, ANXA3, RBAK-RBAKDN, RTL8C, PYCR2, BOD1L1, FOXL3, XRN1, SCGB3A1, LINC02268, TSHZ2, KLRC1, NSG1, NLRX1, TMEM92, PCDHA4, SULT1C3,
FGD1, WDR46, PCDHB16, DDTL, SH2D1B, IL12RB2, SECTM1, MRPL13, DEUP1, TKTL1, TXN2, MFNG, STOML3, SYNGR3, RIMBP2, LHFPL7, PCDHGB4, ADAM22, RIBC1, PLS3, RNASEH1, XIAP, OR2T7, NLRP1, ORC6,
ECT2L, CLSTN3, OR2W1, PLPBP, GNB1, SLC35A5, INPP5F, TRIM25, TM4SF19, ELMO1, ADGRF4, DAPP1, PBX4, R3HCC1L, SLC35B2, TRRAP, NUP214, FBXO3, OR5D14, RAB5A, FANCC, CTNNA2, PI16, PIK3CG, PRR15L,
CELF3, GNRHR, TMEM171, SPMIP2, CCL23, OR5K4, HACD4, PPRC1, LGALS3, EGFR, CLDN7, ZNF395, LBP, ACSS2, KLHL24, HCLS1, IGDCC4, SENP6, SNX20, KISS1R, ATP1A4, NRXN1, PCDHB13, ALX4, OR9I1,
GARIN1A, APBB1IP, NHLH2, PFKFB2, LCT, ARHGEF6, PEBP4, NLRP3, REP15, BRCC3, STX6, DCLK2, OR5A1, PSMB1, TBP, FRRS1, MCEMP1, RPL15, GGT6, RALB, ITCH, UNC5CL, OR2Y1, SYSRN, DMKN,
LMBR1, TAX1BP1, OOSP2, PYCARD, COL27A1, APOA1, TFAP4, HYAL2, ARHGEF39, OR10J5, IL18RAP, ECT2, MPND, STAP2, CUL4B, PDE6H, MYEF2, SMIM1, NYNRIN, ARPP19, TIMP1, SOCS4, OR4D1, CDK2AP1, CARD14,
ARPC1B, PLIN4, SMIM40, CREB3L4, AIPL1, MYCL, TEX261, NXF1, ADGRG7, RIN3, DPPA2, ABI3, HSFY1, PIH1D2, NKAPD1, RNASE4, MBD4, IL1B, HNRNPUL2, PPAN-P2RY11, SEC24C, HSPA4, TCEAL6, OR5M1, TRAF3IP3,
MDGA2, SPINT1, RNPEP, PPP4R3B, ZPR1, CMTM3, CD101, DOK7, GADL1, SLAMF9, AVPR2, BCL2L12, SLC67A1, FYRD1, CCNI, POTEF, FSIP2, ESX1, UQCC2, NFS1, ROMO1, TAS2R1, TMEM223, NCKAP1L, RAB27B,
CALCA, LHFPL6, CASP6, PPDPF, MOGAT2, DDX59-AS1, HPS6, SLC25A29, HEATR6, ADGRE1, CXXC1, MAPRE3, TXNDC5, BICD1, NDEL1, OR10A2, COA3, QPCTL, SCAMP2, IL18R1, CPXCR1, STMN3, RXFP2, BSND, PDE4A,
DNAJC13, PIGO, ACADVL, TCEAL1, FBF1, TLR3, NPW, TRIM72, CLRN3, CHRNA9, ANO2, ENTHD1, TRDN, UNC45B, SGPP2, ADRM1, NUDCD1, CNTRL, TUBA3C, SLC16A13, CNTLN, GPNMB, EEA1, IQGAP3, SPATS2L,
RBM25, CDCA7L, SENP7, PRR18, PGLYRP1, ARB2A, TNFRSF13B, COQ10A, SORL1, BRWD3, RDH5, AGA, RC3H1, CYP26C1, SLC16A3, ZFPM1, PALM, RIMKLB, OR6C6, NXT2, DAND5, TNFRSF11A, TAS2R13, AMPD2, TRIP11,
OR11G2, SLAMF1, RAB11A, TAGAP, SLC6A18, SPATA22, CD226, WAS, MOCOS, SYTL3, YTHDC1, ASPA, WDR70, NKPD1, NOP16, ITGA2B, GP1BA, CRX, OR5T3, LIN9, PPP2R5D, PCDHGA1, OR5C1, SIGLEC9, USP49,
SERPINC1, CDC42BPA, MINDY4, FAM237B, PRRC2A, OTUD7A, MCM7, TRAPPC6A, MYO5B, CDH23, TMEM179B, DGAT2L6, CLCA2, ANKRD33B, SHOX2, MRPL41, NKX2-8, SAXO1, RNASE10, SFT2D1, IMMP1L, SPAAR, FERMT3, SETD1B, RD3,
GMNN, ZDHHC14, ZNF233, PIGM, UROS, SH2B2, H2BC4, MRPL24, NPRL2, ASB10, ANO5, IL16, GLMN, ERCC1, NCAPG, OLFM4, SLC36A3, FBRS, FRK, IRAK3, METAP1D, PPM1M, SLC36A2, UQCC4, HOXA9,
CSRP1, TESC, TSPAN31, CHGB, SERPINI1, C3AR1, ZNF142, BCS1L, PTCHD4, PPP1R12C, OR52K2, FBXL15, GJC3, VSIG1, IL31RA, NANOS1, STRN, GLB1L3, FAM110B, ELF5, CNOT11, HIVEP2, RAD51B, NRAS, OR52E6,
NMNAT3, SPINDOC, NCOA3, GAST, ZMIZ1, PAFAH1B2, IL17RC, ANK3, ZNFX1, FEM1C, PWWP3B, SNUPN, FOXO4, TRAM1, ANKRD22, OGT, WDR83OS, TIMP4, MIS18A, ADRA1A, HTR2A, MPP3, TICAM1, IP6K3, ATP6V1B1,
ENPP7, SRSF7, ITIH5, PFKFB1, NUDT16, NPFF, HLA-DQB2, GPR173, MRPS26, EXOC2, SLC25A17, YKT6, TIE1, CLTRN, NAALADL1, GPANK1, OR8B12, CLEC5A, IRF5, ABCB1, TDRD7, GPR34, SUPV3L1, NBR1, OR11H7,
PPP6R1, LRG1, SIAE, ZNF747, GALP, AKIP1, ATG5, AMIGO1, GATAD1, KCTD2, PPM1E, SPI1, FGFBP1, ACAA1, BET1L, METTL9, HSBP1L1, IL36G, LPAR5, PLEKHO2, LCN2, RIIAD1, WLS, TPRA1, STXBP1,
RRAD, TBATA, PYGL, PTGIR, SLC9B2, PFKL, PGGT1B, EXTL1, PMEL, OIT3, AREG, SLC22A13, JAGN1, ETV2, DHX15, CNGA4, STAT3, TNFRSF14, ULK4, MIMS1, RNMT, TSPO2, VPS35, GSTP1, PNMA3,
GML, FRMD4A, TBC1D9, TTC23, RAB33B, AHSA1, PCDHB7, POLR1B, IL17C, ATAD2, CSTB, PRNP, H3C13, OR51Q1, CHLSN, UMAD1, CALML5, RRAGA, RNF31, RRM1, DNAJC1, JARID2, LYNX1, SLC25A11, CTIF,
HLA-DRA, SMC1A, DHRS9, SUSD1, PLEKHG4, ZNF512, RPUSD4, SIRAL1, SDF2, SLC25A15, OR52R1, EXOC3L1, C5AR1, SRP72, EDARADD, TERF1, SKAP2, ARHGAP31, OR4C16, CXCR2, MAT1A, TREX1, CHRM1, EPHX1, GLP2R,
MPV17L2, TRPT1, NUDT22, GLI2, LRRC59, TREM1, B3GNT2, NLRC4, ITGA2, PLG, SYN1, PATE1, AAMDC, ELOVL3, TUNAR, LITAF, BGN, ERBB2, RGS1, SNX16, CDIPT, SMYD2, RBM3, MIPEP, CUEDC1,
RHBDD2, HRH2, ZKSCAN8, LRRN4, PIK3R6, ZFP36, SEMA4A, SVIL, RUFY4, REM2, ADAMTS4, CCRL2, CAPSL, MMP13, PIK3IP1, TRPM3, RNF34, WSCD1, EGFL6, LENG1, HSD17B6, MCHR1, PARM1, BDH2, AAAS,
DCAF11, ARHGAP5, PNMA8A, TDO2, KRR1, OR4D10, SPMIP1, AGBL1, ACAP2, DNALI1, FAIM, LCK, NDUFAF4, AMPD3, CCDC149, KRT32, PNPLA5, TMEM94, NAT14, QSOX1, MAFF, CCL8, EPPIN, SPEF2, TENM1,
AHDC1, FGD2, SYCP2, RPS13, SNAI1, PPP1R15B, OCSTAMP, OR5M9, SEC16A, RAPGEF5, NSDHL, SPHK2, NR2F2, TACO1, TECR, SREK1IP1, STING1, PRSS16, RESP18, PIK3R5, HNF4G, FAM50B, DTNA, OR4E1, CT45A10,
SUPT20HL2, DEFB110, MPPE1, CCL22, LCA5L, DRC11L, INCENP, OR52P1, SND1, EPHX3, OR5D3, LARS2, FA2H, GNPDA2, STK26, APBA2, ADRA1B, VPS26A, IL18BP, FHIP1A, RFK, DNAJC14, LRTM3, TAAR9, LRRC3C,
FZR1, TIMM50, RASGRP4, SLC6A20, TRAPPC9, NOX4, POLM, MAP3K5, CLPX, RIC8B, CDC42EP3, PATE4, ZNF148, NFATC4, PTPRE, CD2BP2, SLC13A3, ERC2, DYDC2, NT5DC3, ZDBF2, CREB5, MYBBP1A, CXCL13, PCDHGB5,
SLC17A4, KYNU, PLA2G2C, STARD8, TNFRSF4, ZBTB37, CDH24, DVL2, ASZ1, TSHZ1, PTGR3, GGTLC1, COL3A1, ZMYND15, ARHGAP44, ACOD1, GDPD4, ADAM12, ATP6V0E1, FSTL1, FOXF2, LRRC17, LCP2, OR2V1, NGDN,
SF3B5, TEX13D, SLC30A3, CAP1, SPRED3, ARL11, MRPS33, MRPS27, NXF2, OCM, DACH2, SHOC1, BCL2L15, CARD11, SLC7A9, PGK2, NAV2, LPP, ASCL4, MRPS11, SLC39A11, IER2, AZGP1, RXFP4, CDCA4,
GZMM, NDST2, RAB9A, TM2D3, CPT1A, COX17, SSC4D, HINFP, SLC24A5, SPARC, LIMK2, SVEP1, CTSD, GPR143, LIPG, BICRAL, OSTN, PIMREG, DDB1, DPP8, ADAMTS8, PDE6B, SLC30A8, SLC31A1, KIF6,
NDUFB11, RBBP5, ANKRD1, PINLYP, POLDIP2, VMA12, CUL1, ANLN, FOLH1, RPS6KA3, PEX26, CDON, LMNTD2, MINK1, G6PC3, ISCU, SART3, SNCA, DPM1, STAG3, MOCS3, PML, PPP1CC, PP2D1, SLC23A1,
TES, PANK2, PIK3C2B, SPATC1L, PSMD14, NOP2, P4HTM, TUT4, RPS28, NDUFA7, MSN, KMT5B, TMCO5A, PPP1R14D, PIGU, SLC16A5, SLC25A18, RIOX1, LUZP1, HRK, DSPP, ABI3BP, KAT6B, IL1RAP, COL11A1,
SAMD12, TBC1D13, RTN4RL1, CMAS, LEFTY1, PTPN7, GDI1, THADA, IGSF6, GALC, PSME2, L1TD1, DLEC1, ARHGDIB, DMRT2, PSMC2, DNAJC2, CTSH, QPCT, DENND1C, SOAT1, CFAP157, DCUN1D1, ZC3H10, CXCR3,
EFHC1, TMEM68, MBD6, CPNE1, WDR43, TMEM176B, KIR2DL4, CFAP161, CRACR2A, SLC4A1AP, POLK, CERT1, RASIP1, C4A, ASB5, KLF8, ETV3L, CHRD, PDHX, FOXJ1, GULP1, EXOSC4, DNAJC18, ETNPPL, AGR3,
SPOPL, IVNS1ABP, EMG1, ADGRV1, CDH17, PLAUR, ZNF83, NPDC1, LSM3, LTC4S, PABPC3, MSMB, CATSPERZ, AKNA, FCRLB, NIN, PTPRB, SHC3, XKR7, CINP, GHR, ZNF629, BLOC1S3, NPRL3, SHB,
PDE6A, AGPAT5, CDK18, NWD1, DBH, SHROOM1, IL36RN, SCN10A, PDZK1IP1, POU4F3, ATP5F1D, PLD4, FFAR3, TEX101, HAPLN2, GABRA1, NUDT12, TIMM8B, STYX, TMEM218, RNASE1, LDLRAD3, FFAR1, CALML4, TNK1,
HERPUD2, CELF5, RCCD1, ZBBX, UBE2U, ZNF706, PPP1R12A, SLC22A16, SAP18, NRSN2, SLC35E2B, SPAG16, TRIM3, CRIP2, MADCAM1, QRFP, SIRT3, CALHM3, ZFP57, MALL, COPA, HINT1, NTNG2, ESM1, DMWD,
HPD, OR8G3, GPR31, NKX6-3, TMC6, NUBP2, PXMP2, KPLCE, PDE1A, GPRIN2, TRAPPC2L, BAK1, EFCAB6, ACVRL1, EMSY, CES3, RASL11A, ABCC8, KCNG4, COG7, NRARP, TENM3, DNAAF6, PHC1, CSF3,
MDFIC2, LAD1, ADAM20, RAG2, KRTDAP, PRSS54, SVOPL, CSRP3, OR2A1, CNTN6, PRR5, SGK3, ADPRH, TMPPE, GLB1, INTS4, SYTL5, KRT9, ZNF697, ARL14EPL, FUT7, WASH8P, ALDH1A2, FREY1, RNASET2,
SLC16A7, REC114, FAM91A1, AADACL2, HLF, LLGL1, ROM1, CTTNBP2, FNIP2, FCRL1, TEDDM1, MPP2, FLT4, LRCH2, MRPS18A, RPL29, ADTRP, COMMD2, SEC22C, KL, S100A14, TRIM27, UBE2Q1, NLRP10, PCGF5,
CIMIP2A, PAFAH1B3, TROAP, TNNI3, OGFR, LAYN, OR14J1, DTX3, NUFIP1, TMEM182, CCR5, KBTBD4, NDUFS3, TMEM176A, FSD1, KTI12, MMP12, B3GALT2, STX5, OR13J1, ZNF329, KSR1, GPHRA, GABRA4, RAPSN,
PLA2G2A, IFT74, MEIS2, PLGRKT, FARP2, INCA1, PSMB7, BBS12, SLC17A9, ACBD5, RAB19, PLIN2, TSC22D4, TTR, KLHL30, BEX4, POLG2, TRAPPC13, SHLD3, PLA2G4A, FAM169A, TM7SF3, ABCD4, CLCF1, ANGEL2,
ARHGAP32, DEFB130B, GSX1, KRABD3, UHMK1, GTF2IRD2B, TUB, MED21, STON1-GTF2A1L, GRAP2, COMMD5, GLG1, DPPA5, LIME1, ISOC2, PCGF2, EIF3G, HSPA4L, ZNF503, ADPGK, JPH4, KCNK2, ZNF646, MMP21, FBN1,
CRB1, ERAS, COLEC11, EN1, PLXNB1, RTL5, FMNL3, PSMG1, DEGS2, SFT2D2, SEPTIN11, CMTM7, SLF2, GCM2, ISX, PCOLCE, RAPGEF4, CDC34, COPS6, ZNF407, DLX4, LHFPL3, KIFAP3, ACYP2, GNAI2,
DCAF8, SOWAHC, SEPTIN10, PIGF, TOB2, STARD3, KLHL40, CCDC179, GDAP2, WDR3, RP1L1, IL22RA2, CIMAP3, ABI1, TNFSF9, B4GAT1, SLC39A9, RFX6, PRSS58, VWA5B1, TLR2, INPP5K, KRTAP3-3, GLYAT, MANEAL,
CHAMP1, YTHDF3, GRAMD1A, ZMYND10, SPIB, PLPPR4, CDH10, FAM86B1, USP48, CYBRD1, PYY, ZNF202, CYTH4, CETN1, DMXL1, ADGRG5, TLE6, MS4A18, COL4A5, TEX38, EIF3D, CCDC77, PLXDC1, TMT1B, CREB1,
CDC42EP5, RNF7, HEATR3, STOM, MRPL1, DENND2B, DPH6, HOXB5, SEC23IP, TRA2A, REG1A, OR11A1, RUVBL2, DNAL1, HDAC9, MSRB2, DACH1, SCO1, GPRIN1, DCSTAMP, TPSB2, MUC3B, RPL27A, ECSIT, MPG,
PRKAR1A, OR1A2, CUL7, NME5, ZNHIT2, NXN, ANXA9, USP25, PPP3CA, SMPDL3A, POLR3D, TNFRSF10D, NR2F1, ENPP3, ARHGEF9, CHORDC1, NXNL1, CFAP73, GPIHBP1, PGAP1, TOMM40L, EMB, BRIX1, CCND2, STYXL1,
MDH2, TRPC3, FNDC9, KLK5, TOGARAM1, ARID4A, NUDT15, NOL3, ZNF574, METTL1, IL12A, TNFRSF18, DERL1, FBXO7, SHISAL2A, GARIN1B, GPBP1, GPR180, MAGEE2, CNGA1, APOA5, FAM3C, HIKESHI, PAX6, HACD2,
SLC44A4, GABPB2, TBCK, AIMP1, INTS1, PPM1K, CWF19L1, ASXL1, BCL11B, TDG, GRIK1, TMEM161B, OVCA2, H6PD, DNASE2, CFAP90, GATA6, SMIM29, IL33, WDR74, IRGM, LAMB1, ABHD12B, MYCT1, VGLL1,
PTPRR, FGF7, CCDC22, RCOR2, RWDD2B, CLSTN1, TM6SF1, CHGA, USF1, SMPD1, OR51D1, ANKRD34B, FOXRED2, PAOX, TEX11, ACOT11, BTF3L4, CXCR1, PPME1, C2CD3, RNF149, STPG2, PLEKHG6, SNRPE, MAGEB5,
GCC2, NANOS3, SMPX, TSPAN7, TRAPPC12, PPEF1, DCPS, PABPC1L2B, UBN2, SELENOK, TPO, CCDC25, TECTB, DCTN5, PALB2, SLC50A1, MPC1L, EPHA6, TREML1, C1QTNF4, ERCC5, GPR107, JADE3, ZC3H3, EGFL7,
ISCA1, ENTPD1, COL4A6, CCDC175, ODAD2, DEFB4B, GALNT18, FDPS, TMED7, LRRC19, KREMEN2, RNF40, HSD11B2, COMMD6, FGL1, SYNGAP1, KLHL32, MSR1, ICA1, AXL, NRXN3, DNAH7, M6PR, RAB25, ARMCX3,
VHL, HEPHL1, GNPDA1, MYBPC2, TEX19, STX18, SP8, PROS1, LFNG, SLC17A7, ATP2B4, DDR2, MTCH2, ENTPD3, CCDC27, BOC, EDA2R, SLPI, TBC1D23, ALDH3A2, GHDC, SYNGR1, CAMKMT, PIF1, OR56A3,
SMIM12, UNG, HAL, SERPINA2, MOB3A, OR6C76, UTP3, CTDSPL2, VTA1, NIPSNAP3A, RDH11, PAGR1, RPA3, FOXA1, IFNG, SKA2, LRRC4, TACR3, GMFB, COX8A, FAM76B, CFAP300, OR8B3, ID2, KCNAB2,
HID1, GPX8, ZNF260, IL10, GPSM1, GTF2F1, TRIP12, FAAP20, LTK, NEK11, SIK3, TUBG1, RETREG3, SERINC2, SUMO2, TGFBR1, PDE3A, MARK2, RIOK2, PAPOLA, NKAIN1, ALG12, YTHDF2, TRMU, FAM178B,
CCR3, PRSS38, POLL, DPCD, SCYL1, TFPI, SMARCA5, CCT2, INTS14, ATG3, ZFP28, EFCAB14, MAT2A, RTTN, ADCK5, ZNF185, STRIP1, SLC25A46, ALDH1A1, CCNJL, KIDINS220, FYCO1, RHOBTB2, ZP3, NPS,
TMEM59, RIPK2, MED4, PAK1IP1, NOSTRIN, FAM209B, HOXA3, CALML3, OR9H1, TTC29, OR51F1, POLE2, GLIPR1, FRG2C, SPCS2, POLR2H, SFMBT2, HOXD8, VMO1, PASD1, TBC1D30, CCDC68, CLCA4, ZNF263, SPATS2,
PRKAB1, TOP1MT, MPEG1, PTPRC, CTF1, PIGR, ZNF473, RAD54L, POMGNT1, PRR30, NDRG4, GPR4, HTR4, SOX7, FEZ2, THBD, SLFNL1, OR5W2, ITGA4, MTERF2, BUB1B, HIF3A, CDC26, TSPAN15, KLHDC1,
CDH4, AGER, FRMD8, FNBP4, CRADD, OR11H4, OR4S2, WDR64, ERO1A, DLC1, ABCB8, WDR62, LAMB3, C1QTNF2, CRYGA, ERI1, SNAPC2, MAN1A2, LAMTOR5, NIBAN3, ST6GALNAC3, SPINK2, NUP98, PGAP2, VWF,
ELAPOR2, CYB5B, COX7B2, SERPINH1, RASSF3, DEFB123, PSMC3IP, ADAMTSL5, PSMA1, GCNT3, CCL17, OR5M8, DSCC1, FGGY, DNAJB1, ZG16B, SYPL1, GOLPH3L, CNIH2, GRAPL, CDX4, FBH1, OR6C2, KCTD4, SIRT1,
HDHD2, OR5K2, TIMM9, EFCAB7, ACVR1, PSMB4, CASQ2, WASF3, IQCF1, PDE7B, TMEM131, PLAU, PACS1, SLC16A4, CNOT6L, PRR15, HSPBP1, DIO2, MRPL30, GPHA2, GBP5, RAB1B, SERBP1, GPR52, ACAP1,
CD2AP, STAC, PTBP3, CIB3, HYCC1, CLASP1, GAS2L2, GLI3, TSBP1, PIGG, TCN2, SNRPA1, TMEM175, GAK, ALG14, LRFN1, ZYX, SLC35B3, HSPBAP1, STAU1, TNFRSF11B, CLDN17, KRTCAP2, UBA1, LOXL2,
RPL36AL, SLC2A8, HTR2C, CHST7, DMAP1, DDX24, FLYWCH1, FLG, PTPRN2, INSYN2B, TPM2, NR1D1, LRPAP1, KCNJ3, AKR1D1, ADM, POGLUT3, TTC39C, KCND1, U2AF1L4, PSENEN, ACTMAP, PAX7, CD81, RFX7,
FSCN3, TRIM46, MGAT5B, PLEKHB1, RAB6A, TPD52L2, ASPN, PTPN3, ZP4, DENND10, CASP8, HMGCR, DNAH14, ZNF691, ADAMTS20, DGCR2, TSSK2, DYNLT2B, LRP1B, PBLD, NDFIP2, CD86, EIF3K, DNAJC5G, OR6K2,
ARSA, SEMA6C, FNDC8, MADD, TRAIP, CARD6, ZC3HC1, PSEN2, ARMCX5-GPRASP2, GNG4, UBAC2, MRPS35, OSTF1, NMRK1, LAMC3, DCDC2B, MYNN, DAXX, ALS2CL, PDPK1, DCC, PCDHA5, OR9K2, SPATA17, FNTA,
TCF19, CANT1, CCHCR1, TCF23, GPR68, FKBP11, SREBF1, F2RL3, TLCD5, AMOT, ENPP5, NELFCD, STK38, CORO7-PAM16, ABRACL, DEXI, PIK3C2A, WNK3, NDUFB4, OR13H1, ITGAV, UNC13D, PECAM1, ZBTB39, POLR1H,
CACNA1D, PCNX4, MILR1, KLHL27, CHRNA4, GPC2, GTF2B, OR56A4, GAP43, KCNH8, TRAPPC8, DMD, CD6, KCNK1, KCNU1, LRIG1, CADPS2, S100A5, ATF6B, ZNF513, TGDS, SUB1, FNBP1, NT5C3A, PANX3,
DHX33, PNISR, DAW1, MANBAL, TRIM32, PLXNB2, GGN, PKMYT1, SEPTIN7, KCNH5, LARP7, ATG2A, CCDC177, RBM47, MEOX2, USF3, CDK5, CTTNBP2NL, PRLH, TRIM7, HEG1, MND1, MRPL53, PRR33, CCNB1,
RPL36A, CCDC142, POLR1A, METTL6, HHLA1, ERP44, CHMP1B, PLEKHJ1, SHISA9, APRT, ZNF239, TGIF2LY, KCNC2, ZP2, NUDT18, TWF1, ELMO3, COLEC12, DTYMK, RTP4, CDCA8, ITM2C, CCDC71L, OR1N1, CHRFAM7A,
KCTD5, CCR7, MRO, CBR1, NACC2, SLC25A47, SORBS3, OR10H2, BDKRB2, FAM246A, MYRFL, SMCHD1, SLC68A1, SLC22A1, ENO4, ADGB, HS3ST1, RLIM, SACK1C, SGSH, SLC26A11, BBS4, SOX10, PSMD6, TMEM25,
ST3GAL4, ARL13B, PSPN, FGF13, SEPTIN6, LRRTM3, FHIP2B, MMP27, LACTBL1, DEFB118, SPDYA, IQGAP1, OLFML3, ZNF326, PCDHA1, PCDHAC2, ACTA1, FBXO15, RPLP2, DRD3, STOX2, SSTR2, CHCT1, INTS12, HTR3A,
TPD52L1, HOOK3, CXCL6, SMG1, CCDC12, CST3, KICS2, VRK3, VAT1L, PUSL1, ACAP3, ACIN1, PRKX, TXNRD3, ECEL1, MOB3C, CLCNKA, IGSF9, RPL34, SLC37A1, BZW2, IRAK1, IL31, SLC61A1, KRT8,
GTF2F2, FAM32A, APH1A, MYO1G, GLOD5, DDX1, AGBL4, ELF3, ZNF277, PARN, HTATSF1, CAPN13, ESR2, FKBP15, ZC3H18, TPD52, SLC4A2, CCDC57, KLK9, TEX10, SLC15A3, CTSG, COX15, CUTC, HSPA5,
SYNJ2BP, SLC9A9, OTOP2, IRAK4, RBX1, PAM16, SLC5A9, CNIH4, PRKAG1, ZUP1, YPEL2, AKAP9, FAM107B, RB1CC1, PYCR3, SCAMP3, CETN2, AP2A2, OR1M1, CALD1, LBX2, EPHA2, FCHSD2, UBE2R2, ELK4,
COQ8B, XPC, RBPMS2, FAM216A, TIFAB, TF, NDST4, NGRN, SLC17A2, CTNNB1, CEND1, RAB28, LDAF1, ARL6IP6, PRPF40A, BAX, PFKFB3, KLHL26, TNFAIP2, TUBGCP4, YIPF6, GABPA, SAXO4, SLC25A45, CRNN,
ZSCAN29, ZNF512B, SOS2, IL34, SACK1G, OR5B21, TMIGD1, MS4A14, SLC27A1, LDLRAD2, PSMB10, DIDO1, AFF1, DCXR, ANKRD34A, TMPRSS7, TMPRSS11D, LPAR4, GMDS, CERS1, MRPS9, RNASEH2A, CD207, DNASE1, ANKHD1
